# cellular response to interleukin-11

Organism: Rattus norvegicus
Source: Gene Ontology annotations
Aspect: biological process
Evidence codes: IEA electronic annotation; IEP expression pattern; ISO sequence orthology

Any process that results in a change in state or activity of a cell (in terms of movement, secretion, enzyme production, gene expression, etc.) as a result of an interleukin-11 stimulus.

Genes annotated directly (2):
- Hspb1 (heat shock protein family B (small) member 1): involved in, IEP PMID:12730876
- Sbno2 (strawberry notch homolog 2): involved in, IEA; ISO

Identifier: GO:0071348
Synonyms: cellular response to IL-11
Parent terms: is a response to interleukin-11; is a cellular response to cytokine stimulus
